GO term: calcium:proton antiporter activity
Species: Escherichia coli K-12
Database: Gene Ontology annotations
Description: Enables the transfer of a solute or solutes from one side of a membrane to the other according to the reaction: Ca2+(in) + H+(out) = Ca2+(out) + H+(in).
Identifier: GO:0015369
Synonyms: calcium:hydrogen antiporter activity
Parent terms: is a calcium:monoatomic cation antiporter activity; is a metal cation:proton antiporter activity
Aspect: molecular function
Evidence codes: EXP inferred from experiment

Genes annotated directly (1):
- chaA (Na(+)/K(+):H(+) antiporter ChaA): enables, EXP PMID:8496184
